AC008865.1
Homo sapiens, miEAA, NPInter mature

microRNAs (29):
hsa-miR-103a-2-5p hsa-miR-186-3p hsa-miR-135b-5p hsa-miR-495-3p hsa-miR-365a-3p hsa-miR-211-3p hsa-miR-5688 hsa-miR-300 hsa-miR-199b-5p hsa-miR-199a-5p hsa-miR-142-3p hsa-miR-340-5p hsa-miR-5590-3p hsa-miR-204-3p hsa-miR-758-3p hsa-miR-3129-5p hsa-miR-16-1-3p hsa-miR-152-3p hsa-miR-372-3p hsa-miR-365b-3p hsa-miR-361-3p hsa-miR-381-3p hsa-miR-410-3p hsa-miR-138-2-3p hsa-miR-520f-3p
hsa-miR-532-3p hsa-miR-223-3p hsa-miR-7-2-3p hsa-miR-655-3p
